# DIMETHYLFRAXETIN

Organism: Homo sapiens
Source: Probes & Drugs

Targets (9):
- CA12 (carbonic anhydrase 12): biochemical pActivity 4.74
- CA1 (carbonic anhydrase 1): biochemical pActivity 8.01
- ALDH1A1 (aldehyde dehydrogenase 1 family member A1): biochemical pActivity 4.45
- KDM4E (lysine demethylase 4E): biochemical pActivity 4.6
- CA9 (carbonic anhydrase 9): biochemical pActivity 5.18
- HSD17B10 (hydroxysteroid 17-beta dehydrogenase 10): biochemical pActivity 4.6
- CA13 (carbonic anhydrase 13): biochemical pActivity 5.37
- HPGD (15-hydroxyprostaglandin dehydrogenase): biochemical pActivity 4.6
- CA7 (carbonic anhydrase 7): biochemical pActivity 5.03
